Organism: Mus musculus
Source: miEAA, miRPathDB GO Biological process mature

microRNAs (3):
- mmu-miR-1a-3p
- mmu-miR-206-3p
- mmu-miR-222-3p

microRNA set: regulation of endoribonuclease activity
